Organism: Homo sapiens
Source: ChEA3 tissue library, osteoblast
Content: genes co-expressed with the factor in samples of this tissue

Co-expressed genes (300):
BCLAF1, ZNF92, CHD1, CNOT1, PPP6R3, PRPF40A, UBQLN1, SENP1, XPO4, NRIP1, RIF1, RAD23B, YOD1, PDE7A, ICE1, CDC14A, GTF3C4, EIF4G2, SMCHD1, TMED8, KPNB1, PTBP3, PRKDC, KIF2A, SLF2,
PDS5A, TAF2, ZNRF3, CHML, POLR1F, ANAPC1, CAMSAP1, ZNF280C, ZBTB24, POLR2B, NAA15, CDK12, UBE3C, EDRF1, CAPRIN1, SMARCAD1, ADNP2, FAM168B, PBRM1, KDM1A, TOP2B, PUS7, NUP153, GAPVD1, CCDC88A,
FBXO34, SMAD5, AFG3L2, CHD7, SLC12A2, NAA25, CTDSPL2, NUP98, GID8, G3BP1, TRIP12, CAND1, WRN, CHD8, ZNF518B, MIER3, CEP97, CASP8AP2, RBM27, CDC42SE2, CCNT1, PPP4R1, LBR, WDR36, NEDD1,
MAPK6, CKAP5, ZBTB33, ARL5B, UBE3A, NUCKS1, CDC27, LTN1, LINS1, RSBN1L, INTS2, SETD2, ZBTB39, OPA1, RAPGEF6, MIOS, LCOR, PHIP, CCNJ, GEN1, PRDM4, HEATR1, EMSY, NCBP1, TNPO3,
ARMCX5, CUL5, NUFIP2, PRKAR2A, ZKSCAN2, CUL1, MTF2, CEP135, NUP133, PAQR3, NIN, TOMM70, RRP1B, TLK2, LARP4B, WDR3, WAPL, NUP50, ZNF678, ATP11C, ZBTB35, HNRNPR, TRIO, SELENOI, TCERG1,
ARID2, UHMK1, WDR33, DIS3, EPC2, NSD1, USP22, TASOR2, RFC1, FRYL, KLHL8, SP3, LIN54, ARPP19, DNM1L, SLC35B4, ANKRD17, ZNF318, CNOT6L, TAOK1, PURB, ZNF551, SETD5, FUBP1, CBL,
FLNB, DHX57, CHD4, OBI1, CBX5, MED1, NIPBL, DCP2, MAGI3, TRIM33, AQR, ABHD17B, CANX, MED13, CHRNG, RBM12B, QKI, TCF12, ZNF587B, ECPAS, ZNF507, RLF, TET1, ZZZ3, KAT6A,
HEATR3, PAXIP1, REPS1, DHX9, GNL3, NUP58, UBN1, UTP20, UBR1, CHUK, PDS5B, BAG5, BARD1, CSNK1G1, MTMR12, CRKL, RPS6KC1, LARP1B, DDI2, PUM2, ZBTB6, POU2F1, SYNCRIP, ZNF644, URB2,
U2SURP, YME1L1, TAF5L, PAFAH1B2, IQGAP1, FBXO28, THAP12, PTP4A2, SBNO1, KLHL15, HIPK1, MATR3, MPHOSPH9, PUS7L, PSME4, MTMR4, ZMYM4, LRRC58, CEP350, CTCF, XPO1, CCDC117, FBXO21, MUSK, WDR82,
ZSCAN25, FANCC, SIKE1, TET2, RBBP5, PLEKHF2, SEC23A, ZNF629, STAG2, IREB2, MIB1, SRPK2, SIRT1, TATDN2P2, LMTK2, APPL1, COL25A1, RBM12, KIF1B, FBXO30, OTULIN, CEP295, PCGF3, SASS6, CPSF6,
MYBPH, SMARCA5, ELOVL4, DCAF1, LIFR, CUL2, PDIK1L, ZBED4, MSL2, CBLL1, DDX20, SHLD2, C14orf180, PRR14L, NCOA1, NFATC3, DICER1, DDX21, MAP3K7, RO60, GRPEL2, KMT2A, RLIM, USP13, CDC42,
AC079987.2, RP13-26D14.2, ASB7, MCPH1, AFF4, ERCC6L2, ZNF398, KLHL41, RP11-315D16.2, THOC2, ZNF280B, FNDC5, USP37, IPO5, IGFBPL1, GNAI3, NOL10, MYB, CSNK1G3, USP24, MEX3A, MEGF10, ZNF304, C9orf72, DCAF16

Transcription factor: AHCTF1 (AT-hook containing transcription factor 1)
